Cellular Hyperosmotic Response (GO:0071474)
Homo sapiens, Enrichr library GO Biological Process 2026

Set type: genes annotated to a Gene Ontology biological process
Resource: http://www.geneontology.org/

Genes (12):
- AKR1B1 (aldo-keto reductase family 1 member B)
- AQP1 (aquaporin 1 (Colton blood group))
- ARHGEF2 (Rho/Rac guanine nucleotide exchange factor 2)
- EPO (erythropoietin)
- NFAT5 (nuclear factor of activated T cells 5)
- NINJ1 (ninjurin 1)
- OXSR1 (oxidative stress responsive kinase 1)
- RCSD1 (RCSD domain containing 1)
- STK39 (serine/threonine kinase 39)
- WNK1 (WNK lysine deficient protein kinase 1)
- WNK3 (WNK lysine deficient protein kinase 3)
- YBX3 (Y-box binding protein 3)
